Relations of Homo sapiens PDGFRA in MSigDB transcription factor motif sets, through Pathway Commons

PDGFRA has its expression controlled by ALX1; ATP12A; CEBPA; CEBPB; CEBPG; EN1; ETS2; FOXA1; FOXJ1; FOXO4; GATA1; GATA2; GATA6; HNF1A; HNF4A; IL10; JUN; LEF1; MAF; MEF2A; MEIS1; NKX2-1; NR3C1; ONECUT1; PAX6.
PDGFRA has its expression controlled by POU2F1; SMAD4; TCF3; TEAD1; TGIF1; TRAF4; VSX1; ZEB1; ZHX2.